Organism: Danio rerio
Source: FishEnrichr library GO Biological Process GeneRIF Predicted zscore
Set type: genes predicted for the term from their co-expression with genes already linked to it

Genes (106):
mef2ca, ephb4a, dag1, plod1a, prpf8, mmp15b, zeb1b, myo1cb, myo18ab, notch3, fzd2, actn2b, adgra2, cers2b, popdc1, mustn1b, tfap2a, gata5, inppl1a, smad1, ephb4b, macf1a, tfap2c, gli2b, hspg2,
hmcn2, eng, popdc2, unc45b, col18a1a, gata4, creb3l2, cav1, dld, hspb11, ism1, vgll4b, trpv4, mcamb, smo, lrp5, amotl2a, wls, fbn3, notch1b, qkia, fzd7a, cdh2, myh10, ppp2r3a,
ldb3a, yap1, rnf207b, foxc1a, ybx1, gas6, efnb2b, cdon, dusp6, frem1b, krt8, nppa, sulf1, pard6gb, net1, lamb1a, tnnt2a, fgf3, meis1b, hspb7, tgfb3, heg1, gata6, slit3, lrrc39,
itga5, myo1ea, wwtr1, sec31a, nppb, plxnb2a.1, alcama, cemip2, fermt2, gpc4, msrb3, igf2bp1, akt2, wnt5b, tpm4a, dtnba, rock2a, cdh5, mical2a, tgfb2, il6st, lama1, cad, tbx20, vclb,
actc2, kdr, kcnh6a, foxc1b, bmp10, jam3b

Gene list: ventricular cardiac muscle tissue development (GO:0003229)
